Organism: Homo sapiens
Source: Enrichr library ARCHS4 Kinases Coexp
Set type: genes whose expression correlates most with the named gene across public RNA-seq samples
Resource: http://amp.pharm.mssm.edu/archs4

Genes (299):
TRIM28, NEURL4, INTS1, DCAF15, FURIN, GANAB, UBE2M, SF1, SEPTIN9, TBC1D9B, NOP53, OGFR, PRRC2A, PSMD3, NFE2L1, PBX2, PITPNM1, PIEZO1, RABL6, CLASRP, NPLOC4, CENPB, DUS1L, AP1B1, NACC1,
VARS1, ACADVL, PTBP1, ZFTRAF1, CTB-50L17.10, NIBAN2, ITPK1, KIF1C, CARM1, ARHGEF18, ZNF787, LSM14B, SH3GL1, GRINA, REPIN1, YKT6, ATAD3A, PTOV1, NDOR1, ANXA11, AKT1S1, RAD23A, RHOT2, MTA1, TMEM259,
INF2, PTPN23, GNB1, EFHD2, LASP1, SLC4A2, GRK2, PPP1R14B, APH1A, EHBP1L1, PFKL, CLTB, MKNK2, PPP1R12C, SH3GLB2, WDR1, EIF3G, ANAPC2, TBC1D10B, ZFAND3, BAX, TKT, ATXN7L3, BCAR1, H1-10,
AGPAT3, TGFB1, ADAM15, ATP13A1, LMF2, CAPNS1, SLC16A3, MBD3, ATP13A2, USF2, SART1, WDR81, MAPK3, MLLT1, ULK1, TYK2, ZNF282, NELFB, CIZ1, ZBTB7B, PLEKHM2, SDF4, PRPF19, RALY, GATAD2A,
IMPDH1, WDTC1, MAP3K11, HNRNPUL1, ZDHHC7, MYO9B, ERF, ABHD17A, HDGF, SZRD1, RFNG, HIRA, MVP, HGS, ZNF316, TSC22D4, GSK3A, SLC38A10, FASTK, SNRNP70, SMARCD2, SLC27A4, CLUH, SYMPK, STK11,
STUB1, DGKZ, PRKCSH, UPF1, UBALD1, GIPC1, FHOD1, BOP1, UBALD2, RAVER1, PES1, MAP7D1, CSNK1D, SBNO2, CORO1B, HNRNPUL2-BSCL2, BAG6, RAB35, PIK3R2, TRAF7, GNB2, KHSRP, SPINDOC, TLE5, HNRNPL,
USP5, RUSF1, ZDHHC8, CSK, LRFN4, INPPL1, STRN4, ESRRA, ARFGAP1, REXO1, EIF3B, CSNK1G2, DAZAP1, EPN1, MED15, DAPK3, GTPBP6, SF3A2, EML3, PRR12, SELENOO, HDAC10, DLST, MAPKAPK2, DVL1,
TPRN, RNF40, ZYX, PRKACA, SENP3, PPP6R1, BTBD2, FZR1, AP2A1, SMG5, TMEM184B, DNAJC5, RNF187, GNAI2, MXD4, NCLN, FBRS, AKT1, EEF1D, PLCB3, TFE3, AP3D1, ZNF777, RAB5C, PTGES2,
SCRIB, SH2B1, TAOK2, WIZ, ANKRD52, IRAK1, NUCB1, RPS6KA4, DDX54, B4GALT2, MINK1, PIGQ, STK40, EDC4, KLC2, PTPA, MTA2, LRP10, ZNF598, PPP1R9B, FBXL19, RPL28, RPL8, CIC, CPSF1,
FBXW5, LDB1, U2AF2, AXIN1, SCAF1, PCNX3, KIAA2013, GAK, ZMIZ2, XAB2, FLII, LMNB2, MAP2K7, NCOR2, PPDPF, CTDSP1, P4HB, MOGS, SBF1, THOP1, FBRSL1, GRK6, TMUB1, KDM5C, MED25,
PKN1, ABCD1, INO80E, HSF1, SH3BP1, ZNF768, PGAP6, ISOC2, CDC34, BSG, EMD, CDIPT, RAB1B, ATXN2L, SH3BP5L, ZC3H7B, PNPLA6, DNM2, FXR2, SREBF1, CDC37, CPTP, RECQL4, KLF16, OGDH,
USP19, SCYL1, TRABD, TSPAN17, MGAT4B, SLC2A4RG, LONP1, DPP7, CLCN7, CAPN15, UBXN6, LZTS2, ZNF865, CAPN1, TMEM250, CHMP4B, IRF2BP1, CLPTM1, MAZ, RNPEPL1, EEF2, POLRMT, CTDNEP1, GIT1

Set: MAP2K2 human kinase ARCHS4 coexpression
